# competitive fitness: decreased (nystatin)

Organism: Saccharomyces cerevisiae S288C
Source: Saccharomyces Genome Database phenotype annotations

Genes whose perturbation gives this phenotype (126):
- AIM3 (Aim3p): null, systematic mutation set PMID:12140549
- AIP5 (Aip5p): null, systematic mutation set PMID:12140549
- ALG5 (dolichyl-phosphate beta-glucosyltransferase): null, systematic mutation set PMID:12140549
- ALG8 (dolichyl-P-Glc:Glc1Man(9)GlcNAc(2)-PP-dolichol alpha-1,3-glucosyltransferase): null, systematic mutation set PMID:12140549
- ARE2 (sterol acyltransferase): null, systematic mutation set PMID:12140549
- ARO7 (chorismate mutase ARO7): null, systematic mutation set PMID:12140549
- ASG1 (Asg1p): null, systematic mutation set PMID:12140549
- BER1 (Ber1p): null, systematic mutation set PMID:12140549
- BRO1 (Bro1p): null, systematic mutation set PMID:12140549
- BSD2 (Bsd2p): null, systematic mutation set PMID:12140549
- BUD9 (Bud9p): null, systematic mutation set PMID:12140549
- CAF4 (Caf4p): null, systematic mutation set PMID:12140549
- CAJ1 (Caj1p): null, systematic mutation set PMID:12140549
- CDC50 (aminophospholipid translocase regulatory protein CDC50): null, systematic mutation set PMID:12140549
- CRR1 (putative glycosylase): null, systematic mutation set PMID:12140549
- CTS1 (chitinase): null, systematic mutation set PMID:12140549
- CUE1 (Cue1p): null, systematic mutation set PMID:12140549
- CWH43 (Cwh43p): null, systematic mutation set PMID:12140549
- DFG16 (Dfg16p): null, systematic mutation set PMID:12140549
- DFP3 (DUP240 family protein): null, systematic mutation set PMID:12140549
- DUN1 (serine/threonine protein kinase DUN1): null, systematic mutation set PMID:12140549
- EGD1 (Egd1p): null, systematic mutation set PMID:12140549
- ETT1 (Ett1p): null, systematic mutation set PMID:12140549
- FRE3 (ferric-chelate reductase): null, systematic mutation set PMID:12140549
- GAL1 (galactokinase): null, systematic mutation set PMID:12140549
- GET3 (guanine nucleotide exchange factor GET3): null, systematic mutation set PMID:12140549
- GET4 (protein GET4): null, systematic mutation set PMID:12140549
- GIT1 (Git1p): null, systematic mutation set PMID:12140549
- GRX3 (monothiol glutaredoxin GRX3): null, systematic mutation set PMID:12140549
- HEF3 (translation elongation factor EF-3): null, systematic mutation set PMID:12140549
- HOM6 (homoserine dehydrogenase): null, systematic mutation set PMID:12140549
- JID1 (Jid1p): null, systematic mutation set PMID:12140549
- KAR9 (Kar9p): null, systematic mutation set PMID:12140549
- KIN1 (serine/threonine protein kinase KIN1): null, systematic mutation set PMID:12140549
- KRE1 (Kre1p): null, systematic mutation set PMID:12140549
- LAF1 (Laf1p): null, systematic mutation set PMID:12140549
- LAM1 (Lam1p): null, systematic mutation set PMID:12140549
- LCB3 (sphinganine kinase LCB3): null, systematic mutation set PMID:12140549
- LDB16 (Ldb16p): null, systematic mutation set PMID:12140549
- LDB7 (Ldb7p): null, systematic mutation set PMID:12140549
- LYS1 (saccharopine dehydrogenase (NAD+, L-lysine-forming)): null, systematic mutation set PMID:12140549
- MAL11 (alpha-glucoside permease): null, systematic mutation set PMID:12140549
- MRPL13 (mitochondrial 54S ribosomal protein mL50 MRPL13): null, systematic mutation set PMID:12140549
- MRPL39 (mitochondrial 54S ribosomal protein bL33m MRPL39): null, systematic mutation set PMID:12140549
- MRX15 (Mrx15p): null, systematic mutation set PMID:12140549
- MSA2 (Msa2p): null, systematic mutation set PMID:12140549
- MTC6 (Mtc6p): null, systematic mutation set PMID:12140549
- MVB12 (ubiquitin-binding ESCRT-I subunit protein MVB12): null, systematic mutation set PMID:12140549
- MYO5 (myosin 5): null, systematic mutation set PMID:12140549
- NBP2 (adaptor protein NBP2): null, systematic mutation set PMID:12140549
- NHP6B (high-mobility group nucleosome-binding protein): null, systematic mutation set PMID:12140549
- NMA2 (nicotinamide-nucleotide adenylyltransferase NMA2): null, systematic mutation set PMID:12140549
- NPR2 (nitrogen permease regulating protein NPR2): null, systematic mutation set PMID:12140549
- OCA1 (putative tyrosine protein phosphatase OCA1): null, systematic mutation set PMID:12140549
- PDX1 (Pdx1p): null, systematic mutation set PMID:12140549
- PDX3 (pyridoxamine-phosphate oxidase PDX3): null, systematic mutation set PMID:12140549
- PEX15 (Pex15p): null, systematic mutation set PMID:12140549
- PFU1 (Pfu1p): null, systematic mutation set PMID:12140549
- PXP2 (Pxp2p): null, systematic mutation set PMID:12140549
- QRI5 (mitochondrial 37S ribosomal protein mS38 QRI5): null, systematic mutation set PMID:12140549
- RAD34 (Rad34p): null, systematic mutation set PMID:12140549
- RAV2 (Rav2p): null, systematic mutation set PMID:12140549
- RIM101 (alkaline-responsive transcriptional regulator RIM101): null, systematic mutation set PMID:12140549
- RIM13 (Rim13p): null, systematic mutation set PMID:12140549
- RIM20 (Rim20p): null, systematic mutation set PMID:12140549
- RIM21 (Rim21p): null, systematic mutation set PMID:12140549
- RIM4 (Rim4p): null, systematic mutation set PMID:12140549
- RIM8 (Rim8p): null, systematic mutation set PMID:12140549
- RPL15B (60S ribosomal protein eL15 RPL15B): null, systematic mutation set PMID:12140549
- RRT13 (Rrt13p): null, systematic mutation set PMID:12140549
- RRT16 (Dubious open reading frame; unlikely to encode a functional protein, based on available experimental and comparative sequence data; partially overlaps verified gene INP52; identified in a screen for mutants with decreased levels of rDNA transcription): null, systematic mutation set PMID:12140549
- SAC7 (GTPase-activating protein SAC7): null, systematic mutation set PMID:12140549
- SAP30 (Sap30p): null, systematic mutation set PMID:12140549
- SCJ1 (Scj1p): null, systematic mutation set PMID:12140549
- SCP160 (Scp160p): null, systematic mutation set PMID:12140549
- SET5 (S-adenosylmethionine-dependent methyltransferase): null, systematic mutation set PMID:12140549
- SIN3 (transcriptional regulator SIN3): null, systematic mutation set PMID:12140549
- SIN4 (Sin4p): null, systematic mutation set PMID:12140549
- SIP3 (Sip3p): null, systematic mutation set PMID:12140549
- SMI1 (Smi1p): null, systematic mutation set PMID:12140549
- SNF7 (ESCRT-III subunit protein SNF7): null, systematic mutation set PMID:12140549
- SNF8 (ESCRT-II subunit protein SNF8): null, systematic mutation set PMID:12140549
- SPO16 (Spo16p): null, systematic mutation set PMID:12140549
- SRN2 (ESCRT-I subunit protein SRN2): null, systematic mutation set PMID:12140549
- STE50 (Ste50p): null, systematic mutation set PMID:12140549
- STP22 (ubiquitin-binding ESCRT-I subunit protein STP22): null, systematic mutation set PMID:12140549
- SWC3 (Swc3p): null, systematic mutation set PMID:12140549
- SWC5 (Swc5p): null, systematic mutation set PMID:12140549
- TRF5 (non-canonical poly(A) polymerase TRF5): null, systematic mutation set PMID:12140549
- TRS85 (Trs85p): null, systematic mutation set PMID:12140549
- VAB2 (Vab2p): null, systematic mutation set PMID:12140549
- VMS1 (Vms1p): null, systematic mutation set PMID:12140549
- VPS13 (membrane morphogenesis protein VPS13): null, systematic mutation set PMID:12140549
- VPS20 (ESCRT-III subunit protein VPS20): null, systematic mutation set PMID:12140549
- VPS21 (Rab family GTPase VPS21): null, systematic mutation set PMID:12140549
- VPS24 (ESCRT-III subunit protein VPS24): null, systematic mutation set PMID:12140549
- VPS25 (ESCRT-II subunit protein VPS25): null, systematic mutation set PMID:12140549
- VPS27 (ESCRT-0 subunit protein VPS27): null, systematic mutation set PMID:12140549
- VPS28 (ESCRT-I subunit protein VPS28): null, systematic mutation set PMID:12140549
- VPS30 (beclin 1): null, systematic mutation set PMID:12140549
- VPS36 (ESCRT-II subunit protein VPS36): null, systematic mutation set PMID:12140549
- VPS38 (Vps38p): null, systematic mutation set PMID:12140549
- VPS4 (AAA family ATPase VPS4): null, systematic mutation set PMID:12140549
- VPS8 (CORVET complex membrane-binding subunit VPS8): null, systematic mutation set PMID:12140549
- VTA1 (Vta1p): null, systematic mutation set PMID:12140549
- YAL056C-A: null, systematic mutation set PMID:12140549
- YBL065W: null, systematic mutation set PMID:12140549
- YBL083C: null, systematic mutation set PMID:12140549
- YBR134W: null, systematic mutation set PMID:12140549
- YDR535C: null, systematic mutation set PMID:12140549
- YER084W (uncharacterized protein): null, systematic mutation set PMID:12140549
- YER119C-A: null, systematic mutation set PMID:12140549
- YFL040W (uncharacterized protein): null, systematic mutation set PMID:12140549
- YHI9 (Yhi9p): null, systematic mutation set PMID:12140549
- YIM1 (Yim1p): null, systematic mutation set PMID:12140549
- YKU70 (ATP-dependent DNA helicase YKU70): null, systematic mutation set PMID:12140549
- YLR111W (uncharacterized protein): null, systematic mutation set PMID:12140549
- YLR374C: null, systematic mutation set PMID:12140549
- YNL108C (uncharacterized protein): null, systematic mutation set PMID:12140549
- YNR005C: null, systematic mutation set PMID:12140549
- YNR068C (uncharacterized protein): null, systematic mutation set PMID:12140549
- YOL160W (uncharacterized protein): null, systematic mutation set PMID:12140549
- YPK1 (serine/threonine protein kinase YPK1): null, systematic mutation set PMID:12140549
- YPL071C (uncharacterized protein): null, systematic mutation set PMID:12140549
- YPR003C (uncharacterized protein): null, systematic mutation set PMID:12140549
- ZNG1 (GTP-dependent zinc transferase): null, systematic mutation set PMID:12140549

Parent terms: is a competitive fitness: decreased
